Gene class: Elevated expression in lymphoid tissue (tissue (protein)) (part 1 of 4)
Species: Homo sapiens
Database: Human Protein Atlas

Genes (2275):
- ITPR2: (tissue enhanced, 31167247.5 Intensity)
- CUTC: (tissue enhanced, 7598394.7 Intensity)
- MAP4K2: (group enriched, 1858880.9 Intensity)
- NOL10: (tissue enhanced, 363545.7 Intensity)
- IFI16: (tissue enhanced, 127978296.2 Intensity)
- ABHD17A: (group enriched, 150521.4 Intensity)
- SOS2: (group enriched, 3282192.4 Intensity)
- RNF220: (group enriched, 421406.4 Intensity)
- ART4 (ADP-ribosyltransferase 4 (inactive) (Dombrock blood group)): (group enriched, 3402284.6 Intensity)
- PDCD1: (group enriched, 3303614.0 Intensity)
- PRAM1: (group enriched, 921020.4 Intensity)
- CDK14: (group enriched, 1550685.3 Intensity)
- TRIR: (group enriched, 5890439.2 Intensity)
- THBS1: (tissue enhanced, 472277025.2 Intensity)
- IFT172: (group enriched, 6140459.6 Intensity)
- NFKB1: (tissue enhanced, 97150351.0 Intensity)
- SWAP70: (tissue enhanced, 69211058.3 Intensity)
- PCDH12: (tissue enhanced, 441393.4 Intensity)
- CYP2U1 (cytochrome P450 family 2 subfamily U member 1): (tissue enhanced, 365191.0 Intensity)
- SACS (sacsin molecular chaperone): (group enriched, 4617762.9 Intensity)
- DERL3: (group enriched, 282790.8 Intensity)
- SLC35C1: (tissue enriched, 344399.9 Intensity)
- SECTM1: (group enriched, 388183.6 Intensity)
- MRC1: (tissue enhanced, 120581817.2 Intensity)
- RBM14: (tissue enhanced, 105104725.0 Intensity)
- DOCK9: (group enriched, 8799030.8 Intensity)
- MNT: (tissue enriched, 309244.3 Intensity)
- UBASH3B: (group enriched, 4510161.4 Intensity)
- SMARCD2: (tissue enhanced, 6245363.7 Intensity)
- CEP250: (group enriched, 3527894.3 Intensity)
- FCGR3B (Fc gamma receptor IIIb): (group enriched, 2699609.8 Intensity)
- C1orf162: (group enriched, 12193.5 Intensity)
- GUF1: (group enriched, 2228878.8 Intensity)
- CD28: (tissue enriched, 442351.9 Intensity)
- NSUN4: (group enriched, 551917.8 Intensity)
- GARRE1: (tissue enriched, 661438.5 Intensity)
- GRID1: (group enriched, 37397.4 Intensity)
- PRPH: (group enriched, 236372696.6 Intensity)
- CCDC137: (tissue enriched, 69822.0 Intensity)
- RFX5: (tissue enhanced, 1197296.8 Intensity)
- IL21R: (tissue enriched, 7140.5 Intensity)
- NCAPD3: (group enriched, 2927.3 Intensity)
- TADA1: (tissue enriched, 368243.9 Intensity)
- KLHL6 (kelch like family member 6): (tissue enriched, 1414724.6 Intensity)
- ESS2: (tissue enriched, 564610.7 Intensity)
- SAP30L (SAP30 like): (tissue enriched, 9275136.2 Intensity)
- IKBIP: (tissue enhanced, 908886.8 Intensity)
- ADAMTS1: (group enriched, 1609647.3 Intensity)
- PPT2: (tissue enhanced, 513966.2 Intensity)
- GP9: (group enriched, 20333605.1 Intensity)
- ARL14EP: (group enriched, 1548780.7 Intensity)
- EMB: (group enriched, 402220.5 Intensity)
- H2BC12L: (group enriched, 31421268.3 Intensity)
- MPHOSPH10: (group enriched, 1017630.5 Intensity)
- MAP3K2: (group enriched, 204011.1 Intensity)
- ZNF384: (group enriched, 642688.9 Intensity)
- UTP18: (tissue enhanced, 104322.1 Intensity)
- RLN1: (group enriched, 152120.8 Intensity)
- ARAP3 (ArfGAP with RhoGAP domain, ankyrin repeat and PH domain 3): (tissue enhanced, 850468.0 Intensity)
- GALNT16: (group enriched, 32935.0 Intensity)
- PERCC1: (group enriched, 16569.6 Intensity)
- POP1 (POP1 ribonuclease P/MRP subunit): (group enriched, 1470118.4 Intensity)
- FCRL3: (tissue enriched, 606376.3 Intensity)
- CD274: (tissue enriched, 68284.0 Intensity)
- RINL (Ras and Rab interactor like): (group enriched, 900043.3 Intensity)
- DOK2: (tissue enhanced, 5965511.8 Intensity)
- ZNF740: (tissue enriched, 1926896.5 Intensity)
- PDS5A: (tissue enhanced, 7090354.8 Intensity)
- RAB37: (group enriched, 926352.4 Intensity)
- EXOC3L4: (group enriched, 1607425.2 Intensity)
- SLC35A5: (tissue enriched, 27661.8 Intensity)
- FBH1: (tissue enriched, 944782.1 Intensity)
- BMPER: (tissue enriched, 94440.5 Intensity)
- COL9A1 (collagen type IX alpha 1 chain): (tissue enriched, 22226.3 Intensity)
- KIN: (group enriched, 5880496.1 Intensity)
- MED1: (group enriched, 466237.1 Intensity)
- TLX1: (tissue enriched, 5096.2 Intensity)
- TBX21: (tissue enriched, 3637303.4 Intensity)
- BICD1: (group enriched, 4169599.6 Intensity)
- MYO1F: (group enriched, 48428565.4 Intensity)
- NLRC3: (tissue enriched, 575334.0 Intensity)
- CD68: (tissue enriched, 97677.0 Intensity)
- CR1L: (tissue enriched, 122293.4 Intensity)
- ACVR1: (tissue enriched, 271814.2 Intensity)
- EPG5 (ectopic P-granules 5 autophagy tethering factor): (tissue enhanced, 1085248.2 Intensity)
- CENPB: (tissue enriched, 1041634.4 Intensity)
- SLCO2B1 (solute carrier organic anion transporter family member 2B1): (group enriched, 2309855.8 Intensity)
- ABCC5: (group enriched, 46324.5 Intensity)
- SCAPER: (group enriched, 37674.6 Intensity)
- NCBP1: (tissue enhanced, 11879069.3 Intensity)
- FRMD6: (group enriched, 8662.9 Intensity)
- ZNF296: (tissue enriched, 6035.5 Intensity)
- GIMAP8: (tissue enhanced, 22790284.9 Intensity)
- RGS14 (regulator of G protein signaling 14): (group enriched, 2445681.1 Intensity)
- ACTR6: (tissue enriched, 247466.5 Intensity)
- PJA2: (tissue enhanced, 342674.5 Intensity)
- DYM: (group enriched, 2043495.2 Intensity)
- ALOX5AP: (tissue enhanced, 40977120.8 Intensity)
- ITGAM: (group enriched, 61765668.5 Intensity)
- RFXANK: (group enriched, 188306.2 Intensity)
- DDX39A: (tissue enhanced, 5746602.9 Intensity)
- TOP3B: (group enriched, 425707.6 Intensity)
- HLA-DQB2: (tissue enriched, 144010.2 Intensity)
- HSD17B14: (group enriched, 4928093.2 Intensity)
- BRPF3: (tissue enriched, 19355.7 Intensity)
- CRABP1: (tissue enhanced, 55214530.8 Intensity)
- SYCP2L: (tissue enriched, 722926.4 Intensity)
- EML3: (tissue enhanced, 148138825.8 Intensity)
- ZNF146: (tissue enriched, 3908.6 Intensity)
- SYDE1: (tissue enhanced, 60350.8 Intensity)
- FNBP1: (tissue enhanced, 75648649.4 Intensity)
- NKRF: (group enriched, 1026868.5 Intensity)
- TOR3A: (group enriched, 1523143.9 Intensity)
- CD7: (tissue enriched, 1401130.9 Intensity)
- NACC1: (tissue enriched, 5833175.3 Intensity)
- CXCR3: (tissue enriched, 49792.9 Intensity)
- SSH1: (tissue enriched, 2456228.5 Intensity)
- DDX23: (tissue enhanced, 38652772.5 Intensity)
- SYNE3: (tissue enhanced, 7171680.3 Intensity)
- TAF3: (group enriched, 707156.4 Intensity)
- KANSL3: (tissue enriched, 1124553.5 Intensity)
- RASGRP2: (tissue enhanced, 22109350.7 Intensity)
- PML: (tissue enhanced, 68638118.9 Intensity)
- SNX29: (tissue enhanced, 1701194.9 Intensity)
- CD5: (tissue enhanced, 7472923.3 Intensity)
- GRAP (GRB2 related adaptor protein): (group enriched, 8639215.2 Intensity)
- PLA2G7: (tissue enriched, 846805.0 Intensity)
- TMC8: (group enriched, 115398.5 Intensity)
- CXCL13: (tissue enriched, 537887.4 Intensity)
- APAF1: (group enriched, 7947567.0 Intensity)
- SELENOS: (group enriched, 933829.3 Intensity)
- TJAP1: (tissue enhanced, 5581907.7 Intensity)
- MLH3: (tissue enriched, 1055950.9 Intensity)
- EXT2: (group enriched, 229487.4 Intensity)
- ZNF652 (zinc finger protein 652): (tissue enriched, 128329.0 Intensity)
- NPRL3: (group enriched, 675778.1 Intensity)
- TLR4: (tissue enriched, 24307289.9 Intensity)
- TOE1: (group enriched, 476227.8 Intensity)
- SESN1: (group enriched, 1601534.6 Intensity)
- THAP9: (tissue enriched, 2931572.7 Intensity)
- LIMD2: (tissue enriched, 2165341.4 Intensity)
- ACTR2 (actin related protein 2): (tissue enhanced, 353955398.4 Intensity)
- TMEM273: (tissue enriched, 12974.4 Intensity)
- CEMIP: (tissue enriched, 51901219.1 Intensity)
- SLC66A2: (group enriched, 119110.6 Intensity)
- RPP14: (group enriched, 39277.8 Intensity)
- RRP15: (tissue enhanced, 312216.1 Intensity)
- THOC5: (group enriched, 3953935.6 Intensity)
- HAUS7: (group enriched, 8234.2 Intensity)
- FYN: (group enriched, 18722231.9 Intensity)
- LENG1: (group enriched, 346802.5 Intensity)
- CPEB1: (tissue enriched, 19663.5 Intensity)
- KMT2B: (tissue enriched, 541660.8 Intensity)
- METTL9: (group enriched, 452129.9 Intensity)
- BCAR3: (group enriched, 807513.4 Intensity)
- MMP13: (tissue enriched, 143712.0 Intensity)
- NFATC2: (tissue enhanced, 13729889.1 Intensity)
- HK3: (group enriched, 143682207.6 Intensity)
- DUOX1: (group enriched, 16102841.3 Intensity)
- METTL5: (tissue enriched, 3654066.9 Intensity)
- OTUD6B: (tissue enhanced, 5136362.9 Intensity)
- VRK3: (tissue enhanced, 185400.6 Intensity)
- TBL1X: (group enriched, 21666.2 Intensity)
- GPR180: (tissue enhanced, 10368.9 Intensity)
- SNRNP27 (small nuclear ribonucleoprotein U4/U6.U5 subunit 27): (tissue enhanced, 2957180.4 Intensity)
- RSBN1: (tissue enhanced, 1900815.7 Intensity)
- SELENOH: (tissue enhanced, 15324737.1 Intensity)
- VRK2: (group enriched, 239053.4 Intensity)
- RHOF: (group enriched, 782838.8 Intensity)
- FOXJ2: (tissue enriched, 1368196.0 Intensity)
- THADA: (group enriched, 62879.4 Intensity)
- MTFMT: (tissue enhanced, 1651870.3 Intensity)
- ATG12: (group enriched, 821443.3 Intensity)
- MAP3K8: (group enriched, 501220.6 Intensity)
- ZGPAT: (tissue enhanced, 1621622.7 Intensity)
- RBM38: (group enriched, 1446219.4 Intensity)
- MAST4: (tissue enhanced, 1171367.7 Intensity)
- TLR1: (tissue enriched, 124570.0 Intensity)
- SH2D1A: (tissue enriched, 314497.5 Intensity)
- EIF4ENIF1: (group enriched, 3740050.9 Intensity)
- LAT: (tissue enriched, 1277149.1 Intensity)
- TNRC18: (tissue enriched, 863109.8 Intensity)
- SH2D3C: (group enriched, 847076.5 Intensity)
- WDR75: (tissue enriched, 1502437.7 Intensity)
- CDK12: (group enriched, 228606.7 Intensity)
- LRMDA: (group enriched, 982983.8 Intensity)
- PEX2: (tissue enriched, 1090906.9 Intensity)
- TSR1: (tissue enhanced, 1923615.8 Intensity)
- BTN3A2: (group enriched, 41046.5 Intensity)
- TMEM129: (group enriched, 204695.2 Intensity)
- SERPINA11: (group enriched, 878336.7 Intensity)
- ITM2A: (tissue enriched, 76576.9 Intensity)
- MTA2: (group enriched, 64297159.5 Intensity)
- MNAT1: (tissue enriched, 146166.3 Intensity)
- SLC71A1: (group enriched, 2329.5 Intensity)
- TUBB1: (group enriched, 600479014.0 Intensity)
- UTP6: (group enriched, 137248.4 Intensity)
- HMOX1: (group enriched, 127127002.7 Intensity)
- ZNF830: (tissue enriched, 15686592.7 Intensity)
- ITGB7: (tissue enriched, 2056139.1 Intensity)
- NINJ1: (tissue enriched, 20412.8 Intensity)
- SH3TC1: (tissue enriched, 703290.5 Intensity)
- ZNF768: (tissue enhanced, 814931.0 Intensity)
- CTDSPL2: (group enriched, 217338.1 Intensity)
- ZSCAN18: (tissue enriched, 21486098.1 Intensity)
- SHC2: (group enriched, 443988.3 Intensity)
- CCND2: (group enriched, 145891.9 Intensity)
- KAT5: (group enriched, 443564.5 Intensity)
- GLIPR1: (tissue enriched, 214845.2 Intensity)
- NADSYN1: (tissue enhanced, 9501270.6 Intensity)
- BATF3: (tissue enriched, 4761.1 Intensity)
- KAT6A: (tissue enriched, 776474.9 Intensity)
- USHBP1 (USH1 protein network component harmonin binding protein 1): (tissue enriched, 54170.8 Intensity)
- SNX20: (tissue enriched, 1653348.3 Intensity)
- MCOLN1: (tissue enhanced, 11028.2 Intensity)
- CHFR: (tissue enriched, 994.9 Intensity)
- REL: (group enriched, 3762782.6 Intensity)
- TRMT5: (group enriched, 24217138.1 Intensity)
- CCNB3: (tissue enriched, 3623176.2 Intensity)
- GTF2E2: (group enriched, 701148.4 Intensity)
- PHF20L1: (tissue enriched, 2356883.1 Intensity)
- AP5B1: (group enriched, 309582.7 Intensity)
- QTRT2: (tissue enhanced, 3980649.6 Intensity)
- IMPDH1: (tissue enhanced, 8539676.6 Intensity)
- FCHSD2: (tissue enhanced, 4572247.2 Intensity)
- ORMDL2: (tissue enriched, 138210.0 Intensity)
- GZMH: (group enriched, 440457.2 Intensity)
- SERGEF: (tissue enriched, 292492.6 Intensity)
- GATA6: (group enriched, 181445.3 Intensity)
- C14orf39: (group enriched, 30031.8 Intensity)
- DAXX: (tissue enriched, 3036535.9 Intensity)
- MYO9B (myosin IXB): (tissue enhanced, 41898344.5 Intensity)
- BRPF1: (tissue enriched, 1651536.3 Intensity)
- NGDN: (tissue enriched, 64623.5 Intensity)
- PARP1: (tissue enhanced, 292985496.9 Intensity)
- PPP1R10: (group enriched, 1015188.1 Intensity)
- TINF2: (group enriched, 300865.6 Intensity)
- SMARCB1: (tissue enhanced, 4462624.3 Intensity)
- CD1B: (tissue enriched, 44731.2 Intensity)
- ITGB3: (tissue enriched, 395243520.6 Intensity)
- RUNX1T1 (RUNX1 partner transcriptional co-repressor 1): (tissue enriched, 87568.0 Intensity)
- INTS14 (integrator complex subunit 14): (tissue enhanced, 598086.4 Intensity)
- MAP4K4: (tissue enhanced, 9998141.2 Intensity)
- TRIM5 (tripartite motif containing 5): (group enriched, 508452.8 Intensity)
- FCRL2: (tissue enriched, 245426.7 Intensity)
- FCGR3A: (group enriched, 35186794.2 Intensity)
- NAA20: (group enriched, 4519640.8 Intensity)
- MRPL55: (tissue enhanced, 1169085.3 Intensity)
- SLBP: (tissue enriched, 550701.9 Intensity)
- CEP76: (group enriched, 399906.0 Intensity)
- APOBEC3G: (tissue enriched, 7678384.9 Intensity)
- ALKBH2: (tissue enriched, 172187.7 Intensity)
- SLC61A1 (solute carrier family 61 member 1): (group enriched, 75949.7 Intensity)
- YAF2: (group enriched, 122259.7 Intensity)
- PKHD1: (tissue enriched, 591255.0 Intensity)
- CD3G: (tissue enriched, 5710949.5 Intensity)
- PRPF38A: (group enriched, 1855135.2 Intensity)
- TUT7: (tissue enriched, 464747.6 Intensity)
- DCK: (group enriched, 13494653.6 Intensity)
- ADGRE5: (tissue enhanced, 22724087.1 Intensity)
- GNA14: (group enriched, 12022154.5 Intensity)
- TLK1: (tissue enriched, 6372.4 Intensity)
- FAM162B: (tissue enriched, 252314.6 Intensity)
- DENND1B: (tissue enriched, 64095.2 Intensity)
- INTS15: (tissue enriched, 69429.0 Intensity)
- RUBCNL: (tissue enriched, 63933.6 Intensity)
- GPATCH1: (tissue enriched, 112211.7 Intensity)
- ZMYM3: (tissue enriched, 2926373.9 Intensity)
- MAPKAP1: (tissue enhanced, 8051985.5 Intensity)
- ZYG11B: (group enriched, 4115236.3 Intensity)
- RAB11FIP5: (tissue enhanced, 18943998.7 Intensity)
- GRAP2: (group enriched, 6308545.5 Intensity)
- CST7: (group enriched, 732585.3 Intensity)
- GIPC3: (tissue enriched, 12528895.4 Intensity)
- ZFC3H1: (tissue enriched, 118292.7 Intensity)
- LRRC37B: (tissue enriched, 54263.5 Intensity)
- FOXRED2: (group enriched, 345727.6 Intensity)
- TMTC1: (tissue enriched, 1920.6 Intensity)
- LPXN: (tissue enriched, 9134355.6 Intensity)
- MPV17: (tissue enriched, 5968.5 Intensity)
- CCDC92: (group enriched, 3611985.8 Intensity)
- ARID4B: (tissue enriched, 377251.4 Intensity)
- CD3D: (tissue enriched, 5037072.4 Intensity)
- PLCG2: (tissue enriched, 120264057.5 Intensity)
- PLSCR1: (tissue enriched, 3157781.6 Intensity)
- PCBP3: (group enriched, 61138.8 Intensity)
- JADE2: (tissue enhanced, 14993.3 Intensity)
- BET1: (group enriched, 16968502.2 Intensity)
- SYT15: (group enriched, 1056191.2 Intensity)
- SIRAL1: (group enriched, 2244146.3 Intensity)
- IFRD1: (group enriched, 90961.3 Intensity)
- LRRC41: (group enriched, 131042.5 Intensity)
- MS4A1: (tissue enriched, 30318168.9 Intensity)
- TBC1D9: (tissue enriched, 535581.3 Intensity)
- NSMCE1: (tissue enriched, 258449.6 Intensity)
- SPCS2: (group enriched, 21203420.0 Intensity)
- WWP1: (group enriched, 229148.6 Intensity)
- RPS6KA2: (group enriched, 2450789.2 Intensity)
- ATP2A3: (group enriched, 70602302.2 Intensity)
- F8: (tissue enriched, 6044197.3 Intensity)
- NSA2: (group enriched, 1071927.3 Intensity)
- NKTR: (group enriched, 483336.5 Intensity)
- FAM227B: (tissue enriched, 185249.2 Intensity)
- RERG: (group enriched, 379180.5 Intensity)
- FES: (tissue enhanced, 17050123.7 Intensity)
- PSMB10: (tissue enhanced, 42413785.8 Intensity)
- CD247 (CD247 molecule): (group enriched, 33242355.9 Intensity)
- BTK: (group enriched, 15502087.9 Intensity)
- ARHGAP45: (tissue enhanced, 58480364.7 Intensity)
- POP7: (group enriched, 239651.2 Intensity)
- SLC39A10: (tissue enhanced, 17564172.6 Intensity)
- SCAF8: (group enriched, 967956.0 Intensity)
- CSNK1G3: (group enriched, 571568.1 Intensity)
- CCNH: (tissue enriched, 177681.9 Intensity)
- TNFRSF13C: (tissue enriched, 3865278.8 Intensity)
- PLEKHG2: (tissue enriched, 171158.7 Intensity)
- PDCD1LG2: (tissue enriched, 810461.1 Intensity)
- SERPINE1 (serpin family E member 1): (group enriched, 2478275.4 Intensity)
- OAS3: (group enriched, 25987914.3 Intensity)
- FAM171A1: (group enriched, 2150842.3 Intensity)
- CWC25: (group enriched, 2234.0 Intensity)
- TLR9: (tissue enriched, 746551.9 Intensity)
- TREX1: (tissue enhanced, 8462853.3 Intensity)
- COL7A1: (group enriched, 4208412.9 Intensity)
- ERAL1: (group enriched, 358567.5 Intensity)
- CTSW: (group enriched, 1155686.8 Intensity)
- IMP4: (group enriched, 1258259.6 Intensity)
- GPR68 (G protein-coupled receptor 68): (tissue enriched, 2241631.2 Intensity)
- SETD1A: (tissue enhanced, 4858662.6 Intensity)
- LACC1: (tissue enriched, 13058.1 Intensity)
- CD48: (tissue enriched, 30895551.3 Intensity)
- ABHD3: (group enriched, 124681.2 Intensity)
- RUNX3 (RUNX family transcription factor 3): (tissue enriched, 2751391.7 Intensity)
- TRA2A: (tissue enhanced, 34506905.5 Intensity)
- ITGA4 (integrin subunit alpha 4): (tissue enhanced, 44773616.9 Intensity)
- FLT4: (tissue enriched, 7570.6 Intensity)
- PRR3: (group enriched, 5116.0 Intensity)
- HTD2: (group enriched, 2047709.2 Intensity)
- TTI1: (tissue enriched, 680269.7 Intensity)
- MEOX2: (tissue enriched, 536551.2 Intensity)
- CAPNS2: (group enriched, 6656699.0 Intensity)
- GZMB (granzyme B): (tissue enriched, 1007313.8 Intensity)
- PELO: (group enriched, 16850273.3 Intensity)
- SATB1: (group enriched, 4034458.1 Intensity)
- INO80 (INO80 complex ATPase subunit): (tissue enriched, 1648668.5 Intensity)
- CDK3: (group enriched, 917449.6 Intensity)
- CASS4: (group enriched, 5735949.8 Intensity)
- CENPA: (group enriched, 146260.3 Intensity)
- MCL1 (MCL1 apoptosis regulator, BCL2 family member): (group enriched, 261425.7 Intensity)
- POLR2K: (tissue enhanced, 832640.4 Intensity)
- CLASRP: (tissue enriched, 7300.5 Intensity)
- TLR2 (toll like receptor 2): (group enriched, 9873874.4 Intensity)
- RIN3: (tissue enhanced, 9117742.4 Intensity)
- IGHV2-70: (group enriched, 380143.5 Intensity)
- SERPINB9: (group enriched, 121337534.6 Intensity)
- DIMT1: (tissue enhanced, 1541397.4 Intensity)
- SART3: (tissue enhanced, 35453907.9 Intensity)
- LEMD1: (tissue enriched, 1754820.8 Intensity)
- TPRN: (group enriched, 8108050.1 Intensity)
- LRIF1: (tissue enriched, 770489.4 Intensity)
- NAB2: (group enriched, 1967557.5 Intensity)
- LZTS2: (tissue enriched, 1711677.1 Intensity)
- ICE2: (tissue enriched, 424627.9 Intensity)
- CLDN5: (group enriched, 154317.0 Intensity)
- ZBTB21: (group enriched, 12709.5 Intensity)
- CNOT11: (group enriched, 102204.5 Intensity)
- INPP5D: (tissue enhanced, 77358055.9 Intensity)
- NIP7 (nucleolar pre-rRNA processing protein NIP7): (group enriched, 145287.3 Intensity)
- MED17: (group enriched, 3633684.4 Intensity)
- TRAF1: (tissue enriched, 2071698.4 Intensity)
- CASTOR1: (tissue enriched, 2665086.6 Intensity)
- PEAR1: (tissue enhanced, 1224066.2 Intensity)
- GZMA: (group enriched, 5605314.3 Intensity)
- AFF2: (tissue enhanced, 170394.9 Intensity)
- RGL2: (tissue enhanced, 6171729.6 Intensity)
- NOL12: (tissue enriched, 290050.6 Intensity)
- NOP58: (group enriched, 64691094.3 Intensity)
- RALGPS2: (group enriched, 13751947.7 Intensity)
- SLAIN2: (group enriched, 907662.5 Intensity)
- RNF167: (tissue enhanced, 3517063.8 Intensity)
- SEMA4A: (group enriched, 29026.7 Intensity)
- TRIM14 (tripartite motif containing 14): (group enriched, 2646843.8 Intensity)
- CATIP: (tissue enriched, 276028.3 Intensity)
- ZNF609: (group enriched, 2677882.0 Intensity)
- WDR81: (tissue enriched, 28474718.2 Intensity)
- WDR46: (tissue enriched, 33084.0 Intensity)
- ADAP2: (group enriched, 1109556.9 Intensity)
- CMSS1: (tissue enriched, 815549.3 Intensity)
- TOR4A: (tissue enriched, 3773288.5 Intensity)
- APLF: (tissue enriched, 2349.4 Intensity)
- MUTYH: (tissue enriched, 3309.1 Intensity)
- SEPTIN4: (group enriched, 24758412.6 Intensity)
- ATP6V0A2: (group enriched, 2291519.3 Intensity)
- CPSF3: (tissue enhanced, 7562549.0 Intensity)
- METTL16: (tissue enhanced, 447289.0 Intensity)
- NOC4L: (group enriched, 602825.1 Intensity)
- GPCPD1: (tissue enhanced, 3018531.4 Intensity)
- RPL32: (group enriched, 33804435.6 Intensity)
- VNN2: (group enriched, 870967.1 Intensity)
- SYK: (tissue enhanced, 33331902.5 Intensity)
- RFC3: (group enriched, 1374032.5 Intensity)
- ELOVL1: (group enriched, 84538.5 Intensity)
- CSF2RB: (tissue enriched, 10019.3 Intensity)
- ERCC2: (tissue enhanced, 1885472.5 Intensity)
- ZNF622: (tissue enriched, 6202599.5 Intensity)
- CAPN15: (tissue enriched, 13599.1 Intensity)
- FBXO28: (group enriched, 33454.2 Intensity)
- MTMR1: (tissue enhanced, 4818183.8 Intensity)
- CGAS: (tissue enriched, 651038.5 Intensity)
- PAN3: (group enriched, 586512.4 Intensity)
- MALT1: (tissue enhanced, 2996860.3 Intensity)
- FCGR2A: (group enriched, 2469023.6 Intensity)
- OR14C36: (tissue enriched, 4029.9 Intensity)
- HCLS1: (tissue enriched, 189071839.0 Intensity)
- PLEKHF2: (group enriched, 2573702.8 Intensity)
- BMI1: (tissue enriched, 513844.2 Intensity)
- IFI44: (tissue enriched, 32850.2 Intensity)
- NAGPA (N-acetylglucosamine-1-phosphodiester alpha-N-acetylglucosaminidase): (tissue enhanced, 533075.8 Intensity)
- ORC2: (group enriched, 1584333.5 Intensity)
- NAIP: (group enriched, 3403010.4 Intensity)
- CHRNA4: (tissue enriched, 55565.7 Intensity)
- ADCY6: (group enriched, 64914.6 Intensity)
- SLAMF6: (tissue enriched, 1596877.2 Intensity)
- GP5: (group enriched, 7293250.1 Intensity)
- RBM23: (tissue enhanced, 18083.1 Intensity)
- BAZ1B: (tissue enhanced, 6355079.4 Intensity)
- CYLD: (tissue enhanced, 9301126.6 Intensity)
- HAUS4: (group enriched, 396811.0 Intensity)
- INTS3: (tissue enhanced, 11711001.3 Intensity)
- RUBCN: (tissue enriched, 1380644.1 Intensity)
- LRRC37A3: (tissue enriched, 7619649.9 Intensity)
- ZNF646: (tissue enriched, 1455016.2 Intensity)
- CCDC86: (tissue enhanced, 3129297.8 Intensity)
- ERCC4: (tissue enriched, 1158588.2 Intensity)
- CRY2: (tissue enriched, 105237.5 Intensity)
- ST8SIA4: (tissue enriched, 259732.0 Intensity)
- FUT4: (group enriched, 89285.9 Intensity)
- HDAC7: (tissue enhanced, 2136200.5 Intensity)
- DNAJB5: (group enriched, 725132.4 Intensity)
- CYFIP2: (group enriched, 22549379.7 Intensity)
- TBC1D25: (group enriched, 84837.0 Intensity)
- ERVV-2: (tissue enriched, 9185.0 Intensity)
- SLAMF7: (tissue enriched, 892116.6 Intensity)
- ADA2 (adenosine deaminase 2): (tissue enhanced, 16415617.4 Intensity)
- RCC2: (tissue enhanced, 32741856.1 Intensity)
- COQ10A: (group enriched, 2935892.8 Intensity)
- USP18 (ubiquitin specific peptidase 18): (tissue enriched, 1190.8 Intensity)
- TAB3: (group enriched, 179786.0 Intensity)
- NOP53: (tissue enriched, 45159.9 Intensity)
- GSTM5: (group enriched, 3634022.7 Intensity)
- MED14: (tissue enhanced, 567278.7 Intensity)
- DAPP1: (group enriched, 3300529.7 Intensity)
- HYAL1: (group enriched, 317487.1 Intensity)
- NPAT: (tissue enriched, 4962.4 Intensity)
- PPP1R13B: (tissue enriched, 602279.7 Intensity)
- GPSM3: (group enriched, 1709270.5 Intensity)
- TYW1 (tRNA-yW synthesizing protein 1 homolog): (tissue enriched, 75613.0 Intensity)
- TAF8: (group enriched, 10970.8 Intensity)
- ROBO1: (group enriched, 3607163.1 Intensity)
- DHX57: (tissue enhanced, 2360600.2 Intensity)
- MTG2: (tissue enriched, 4367566.2 Intensity)
- HLA-C: (group enriched, 17009562.8 Intensity)
- FADS2: (group enriched, 839183.6 Intensity)
- STON2: (group enriched, 15912227.9 Intensity)
- WDFY4: (tissue enriched, 7310947.1 Intensity)
- CLEC12A: (group enriched, 267226.7 Intensity)
- CORO1A: (tissue enhanced, 787802333.3 Intensity)
- SUZ12: (group enriched, 1377801.5 Intensity)
- CHST14: (group enriched, 8619907.8 Intensity)
- ZNF800: (group enriched, 3466098.0 Intensity)
- NECAP2: (group enriched, 17821507.2 Intensity)
- ARID2: (group enriched, 975612.0 Intensity)
- LMLN: (group enriched, 94612.7 Intensity)
- RAD17: (group enriched, 742726.1 Intensity)
- MTUS1 (microtubule associated scaffold protein 1): (group enriched, 283309.9 Intensity)
- BUD13 (BUD13 spliceosome associated protein): (group enriched, 3410504.2 Intensity)
- RNF34: (tissue enriched, 359878.9 Intensity)
- DPF3: (group enriched, 23479.6 Intensity)
- CYP1B1: (group enriched, 583211.9 Intensity)
- IKZF1: (group enriched, 10197002.2 Intensity)
- ECT2L: (tissue enriched, 3363893.6 Intensity)
- LIMK1 (LIM domain kinase 1): (group enriched, 2793380.4 Intensity)
- NFXL1: (group enriched, 12608.0 Intensity)
- RUNDC1: (tissue enhanced, 467603.5 Intensity)
- ATRIP: (tissue enriched, 3329.0 Intensity)
- ORAI1: (tissue enriched, 1044639.7 Intensity)
- H1-4: (tissue enhanced, 1884381499.7 Intensity)
- SNX19 (sorting nexin 19): (tissue enriched, 1164629.1 Intensity)
- RBMS3: (group enriched, 736194.3 Intensity)
- EVI5: (group enriched, 77568.5 Intensity)
- TAGAP: (tissue enriched, 28335.6 Intensity)
- PLD3 (phospholipase D family member 3): (tissue enhanced, 42753756.6 Intensity)
- USF2: (group enriched, 1630754.7 Intensity)
- RPF2: (tissue enriched, 9241690.1 Intensity)
- DOK3: (group enriched, 6753440.6 Intensity)
- DICER1: (group enriched, 3998958.9 Intensity)
- GTPBP2: (group enriched, 5075396.0 Intensity)
- SIT1: (tissue enriched, 13089597.9 Intensity)
- TECTA: (group enriched, 790736.1 Intensity)
- ADGRE3: (group enriched, 55373.7 Intensity)
- POM121L2: (tissue enriched, 263797.9 Intensity)
- ITFG2 (integrin alpha FG-GAP repeat containing 2): (group enriched, 178071.1 Intensity)
- CGGBP1: (tissue enhanced, 5161480.8 Intensity)
- TRAV21: (tissue enriched, 21474.5 Intensity)
- MSL2: (group enriched, 9639.6 Intensity)
- EZHIP: (tissue enriched, 93889.8 Intensity)
- KLF2: (tissue enriched, 138790.1 Intensity)
- IRF2: (tissue enriched, 5584606.1 Intensity)
- RGS18: (group enriched, 562445.8 Intensity)
- ARHGEF18: (group enriched, 18794882.8 Intensity)
- CHAMP1: (tissue enhanced, 7597234.2 Intensity)
- LIMK2 (LIM domain kinase 2): (tissue enriched, 1212893.9 Intensity)
- GRAMD1A: (group enriched, 1085365.2 Intensity)
- PGS1 (phosphatidylglycerophosphate synthase 1): (group enriched, 2582164.4 Intensity)
- ABCB10: (group enriched, 12691044.2 Intensity)
- GALNT14: (tissue enriched, 1064.9 Intensity)
- LTB: (tissue enriched, 4476.6 Intensity)
- TBC1D2: (group enriched, 1680637.1 Intensity)
- WRAP73: (group enriched, 972410.6 Intensity)
- CD207: (group enriched, 159069.9 Intensity)
- LCP2: (group enriched, 33283594.6 Intensity)
- ZDHHC18: (group enriched, 13193.4 Intensity)
- CD8A: (group enriched, 1378123.0 Intensity)
- NAT1 (N-acetyltransferase 1): (tissue enhanced, 2795576.2 Intensity)
- ACKR5: (tissue enriched, 2351787.1 Intensity)
- OSMR: (group enriched, 42480.6 Intensity)
- POLL (DNA polymerase lambda): (tissue enriched, 4421.4 Intensity)
- ERMAP: (group enriched, 95638.7 Intensity)
- RBP5: (group enriched, 6408959.8 Intensity)
- SCIMP: (tissue enriched, 22549.0 Intensity)
- DIS3: (group enriched, 6966096.1 Intensity)
- SLC6A6: (tissue enriched, 232233.8 Intensity)
- XXYLT1: (tissue enriched, 305175.8 Intensity)
- TIPE3: (group enriched, 1375768.0 Intensity)
- IL27: (tissue enriched, 4031.7 Intensity)
- UTP23: (tissue enriched, 16350.5 Intensity)
- CBX6: (tissue enriched, 1315796.3 Intensity)
- TUBA3E: (tissue enriched, 752337.9 Intensity)
- SH2D2A: (tissue enriched, 2892253.2 Intensity)
- ING3 (inhibitor of growth family member 3): (tissue enriched, 31712.4 Intensity)
- CHTOP: (tissue enhanced, 9027659.3 Intensity)
- CD22 (CD22 molecule): (tissue enriched, 12182918.5 Intensity)
- MBLAC1: (tissue enhanced, 3734038.7 Intensity)
- FAM133B: (tissue enriched, 371725.6 Intensity)
- RBPJ: (group enriched, 1450642.8 Intensity)
- DPH2: (tissue enhanced, 281825.7 Intensity)
- RASSF1: (tissue enriched, 112330.7 Intensity)
- NFATC3 (nuclear factor of activated T cells 3): (tissue enhanced, 16745191.3 Intensity)
- PTBP3 (polypyrimidine tract binding protein 3): (tissue enhanced, 21114162.3 Intensity)
- ARHGEF3: (tissue enriched, 215545.1 Intensity)
- TMEM154: (tissue enriched, 5049.1 Intensity)
- IL4I1: (group enriched, 28612722.1 Intensity)
- DUSP11: (group enriched, 2084811.8 Intensity)
- TBP: (tissue enriched, 94563.6 Intensity)
- RCAN1 (regulator of calcineurin 1): (group enriched, 564945.0 Intensity)
- P2RY13: (tissue enriched, 32929.9 Intensity)
- EED: (group enriched, 362144.5 Intensity)
- ST6GAL1: (group enriched, 2519870.3 Intensity)
- DDX49: (tissue enhanced, 35551.9 Intensity)
- C11orf98: (tissue enhanced, 5848211.5 Intensity)
- ARMC5: (tissue enriched, 60555.1 Intensity)
- TPCN1: (tissue enhanced, 198082.6 Intensity)
- SYCP2: (tissue enriched, 3362539.9 Intensity)
- VPS72: (group enriched, 428088.3 Intensity)
- ARL4C: (group enriched, 585256.9 Intensity)
- DXO: (tissue enriched, 2996.9 Intensity)
- RAPGEF6: (group enriched, 2504972.9 Intensity)
- ZNF644: (tissue enriched, 1326.6 Intensity)
- MNDA: (group enriched, 35822243.1 Intensity)
- PRDM13: (tissue enriched, 236379.7 Intensity)
- ARL6IP1: (tissue enhanced, 2409904.6 Intensity)
- PDSS2 (decaprenyl diphosphate synthase subunit 2): (group enriched, 240292.4 Intensity)
